Gene set: MP_INCREASED_BROWN_FAT_CELL_LIPID_DROPLET_SIZE
Species: Mus musculus
Database: MSigDB 2026.2.Mm, Mammalian Phenotype Ontology
Description: increase in the size of the multiple small droplets of triglycerides found in brown adipocytes
Exact source: MP:0009124

Members (10):
Cav1, Fgl1, Esrra, Ehd2, Lipa, Plac8, Sln, Gnas, Lep, C2cd5
